Organism: Saccharomyces cerevisiae S288C
Source: Saccharomyces Genome Database phenotype annotations

Genes whose perturbation gives this phenotype (3):
- ALD6 (aldehyde dehydrogenase (NADP(+)) ALD6): null, classical genetics, 3-fold reduction in acetic acid concentration in the medium PMID:11870853
- MKT1 (Mkt1p): null, classical genetics, grape juice, significant decrease in the accumulation of acetic acid in the null mutant relative to the wt contro PMID:38768686; null, homozygous diploid, grape juice, significant decrease in the accumulation of acetic acid in the null mutant relative to the wt contro PMID:38768686
- HAA1 (Haa1p): overexpression, classical genetics PMID:22961896

Phenotype: chemical compound accumulation: decreased (acetic acid)
Parent terms: is a chemical compound accumulation: decreased
